Organism: Gallus gallus
Source: Gene Ontology annotations
Aspect: biological process
Evidence codes: IEA electronic annotation

Genes annotated directly (1):
- SIRT1 (sirtuin 1): involved in, IEA

Further genes annotated to more specific terms (3):
KAT2B, MLXIPL, OGT

GO term: regulation of transcription by glucose
Any process involving glucose that modulates the frequency, rate or extent or transcription.
Identifier: GO:0046015
Parent terms: is a regulation of DNA-templated transcription
Child terms with annotated genes: regulation of transcription from RNA polymerase II promoter by glucose (3); positive regulation of transcription by glucose (3)
